microRNA set: negative regulation of protein localization to microtubule (GO:1902817)
Species: Mus musculus
Database: miEAA, GO Annotations indirect mature

microRNAs (20):
mmu-miR-3085-3p, mmu-miR-5101, mmu-miR-3064-5p, mmu-miR-1948-3p, mmu-miR-344d-3p, mmu-miR-129-5p, mmu-miR-181a-5p, mmu-miR-3470a, mmu-miR-410-3p, mmu-miR-7b-5p, mmu-miR-26a-5p, mmu-miR-344e-3p, mmu-miR-3087-3p, mmu-miR-17-5p, mmu-miR-568, mmu-miR-362-5p, mmu-miR-34b-5p, mmu-miR-340-5p, mmu-miR-15a-5p, mmu-miR-451a
